Organism: Caenorhabditis elegans
Source: Alliance of Genome Resources curated wild-type expression

Genes expressed here (1):
- egl-46 (Transcription factor egl-46): (Nematoda Life Stage, in situ reporter) PMID:23946438

Structure: QR.paa nucleus
nucleus of pedigree QR.paa
Identifier: WBbt:0001707
Parent terms: is a continuant; is a nucleus; is a Nucleus; part of AVM
